Phenotype: resistance to chemicals: increased (7-aminocholesterol)
Species: Saccharomyces cerevisiae S288C
Database: Saccharomyces Genome Database phenotype annotations
Parent terms: is a resistance to chemicals: increased

Genes whose perturbation gives this phenotype (1):
- RTA1 (Rta1p): overexpression, classical genetics PMID:8660468
